Organism: Homo sapiens
Source: Harmonizome dataset ENCODE Transcription Factor Binding Site Profiles (part 2 of 3)
Set type: transcription factor binding site profile
Association: gene-transcription factor binding site profile associations by binding of transcription factor near transcription start site of gene in cell line
Measurement: transcription factor DNA-binding by ChIP-seq

Genes, continued:
LRRC56, NECTIN2, TIPE1, SLF2, ADAMTS17, PDGFC, LOC100507557, RPL24, HNRNPA3, TSSK6, LRP11, TENT4B, SLC25A4, SAMM50, CST5, ZNF565, TRIQK, BTD, SNORD2, PDE6D, CHRD, WDR41, GNPTG, TAF6L, KRCC1,
ATP1B1, CORO7-PAM16, ADGRG3, SLC1A5, RPS7P5, ANAPC13, SNORD28, CA14, MIR4795, DNAJC13, CCDC87, CEP192, WASHC2C, MVK, TMEFF2, MIR338, HES6, ZNF507, ARF4, CPLX2, DCTN2, UBAC2, TLE3, SDCCAG8, ACHE,
SIK2, NEIL3, SMG5, STAP2, ZNF771, ESRRA, KDM3B, LRRC3, ERI1, PTMA, PCED1A, CALCB, GOLGA5, ALDH16A1, NSUN2, PSME3IP1, DYNC2I1, PBX3, SIRT5, C1R, TRIM25, UNC45A, SPEF1, BABAM1, PDK3,
ZNF514, THG1L, SNORD116-9, MKRN2, SNAP47, DMAC2, BZW1, ZNF33B, FRA10AC1, ALDH8A1, PANK1, CDC6, SUCLG2, ZNF837, ERAP2, COQ10B, DNAH10, STPG1, TOR3A, TMEM51, YTHDF2, FBXL13, URB1, SERINC5, ILDR2,
MORN2, THRAP3, FJX1, TMX4, EMC6, MPLKIP, CTH, ARNT, ACD, DNAH7, HDDC3, POLR1B, NAA38, RBM42, FLRT3, TRMT112, MAST3, LIN7C, RAD17, APEX1, TRUB2, NXT2, EEF2K, APC2, RAD51D,
ZNF382, MBD3L1, NTN4, PRKAR1A, ENO2, PABPN1, MORF4L2, SLC38A5, RIOK2, AP3M1, RNF43, DHX33, SLC25A23, SDCBP2, SLEAR, SDC1, MRTFB, PCBP1, RAD54L, YPEL5, TAFA4, WIPI1, AEN, ATG16L2, RAD51AP1,
MIR148A, TAF11, LAMB2, MIR1257, MTFR1, DHRS1, MSH2, POLR3G, ATP9A, SLC25A5, PLIN2, CABIN1, EFCAB13, SNORD44, LRRC40, FOSL2, TNS1, HS2ST1, USF2, LONRF3, FADD, ZFTRAF1, TCOF1, LOC256880, C20orf96,
NUP54, WNK4, ACTG1, PUM3, OLA1, CCDC7, LMNB1, NUP50, POTEF, PUS10, LRRC49, BOD1, CERS5, SF3A2, TIPARP-AS1, WDR45B, TNFAIP1, STAM2, ALDH4A1, PACRG, ARRDC4, ZCCHC3, SMIM26, MRPS15, NCLN,
MYBPH, SSR1, RAB40C, FHOD1, CACNB3, UVSSA, VEZF1, YWHAZ, C2orf76, DNAJC30, SLC39A8, USP11, MAPKBP1, VPS18, KCTD9, LARP1B, SLC25A44, C19orf47, BEX4, BRF2, TOR4A, ULK3, TOX3, ALKBH7, EIF3M,
NFKBIE, EIF3A, HNRNPH2, OPA3, JPH2, SNU13, SERF2, PLCG1, GJC3, VMA22, MIR2392, TPD52L2, FKBP14, ADM, ETV5, RASD1, ULBP2, PIK3IP1, PTOV1, FERMT1, GATAD2B, FAM216A, DCUN1D5, SEC24D, LENG8,
CDKL1, NHLRC3, DSE, DNAJC10, AFF4, DUSP7, CBX1, HMCES, SNX3, FLVCR1-DT, CAPN1, POLR3C, PREPL, UBTD1, CLK1, GLMP, NR4A3, PPP2R3C, LGR4, SLC25A16, IDUA, EIF4EBP3, ANKRD17, PTPRT, GALNS,
UBE2V2, GPN3, SECISBP2L, CILK1, ADISSP, BAALC, RTN4RL2, BTG1, TMEM272, SNORD48, CLK2, GGA3, LOC283335, SUGT1, MIX23, PPHLN1, ATG16L1, ZNF81, ASB3, PTDSS2, KNOP1, SPATA18, MALAT1, TRIM42, WDR75,
SNORD75, ZNF133, ZBTB25, AJUBA, TBKBP1, FBXO10, MADD, TOMM40L, CIRBP, RILP, TMEM273, THAP1, GPR108, HARS2, YAP1, VAV2, UBXN1, ACOT7, NECAP1, CHEK2P2, DNAJC12, GTF2H5, FERMT2, ANKS6, HNRNPA1L2,
ZNF768, TES, WDR43, MIR1281, LYAR, ATAD2, ZNF644, LNPK, SNORD49A, SWT1, RASGRF2, RHOBTB3, CAPN11, TMEM43, FASTKD2, CALM2, TFB1M, SEC31A, POLR2I, ARHGAP22, TRMT10C, GLG1, LMOD3, PARD6B, EIF2S1,
CLIP4, GTF2H3, PFDN4, ANKHD1, HOXA7, GAS5, WDR87, TENT4A, SFT2D1, SNX13, ZNF570, BCL2L2, DDX21, FMR1, NMRAL1, GAS2, YBX1, LY96, AARS1, IFRD1, DACT3, GEN1, RGL2, PPP1R7, RBM15,
USP16, HEATR5B, MIR484, ALG8, ISOC2, MLLT6, ABTB2, IRF9, AKAP11, LINC02210, SCGB1C1, AHCYL2, TMPRSS9, TRMO, TLCD5, TIAL1, NGDN, NABP1, SLC60A2, CIDEC, LOC646626, RAB29, VPS45, PINX1, SLC12A7,
ZBTB26, SRA1, DELE1, PRMT7, SMG1, PPP1R3E, ZNF24, H2AX, ISCU, PLEKHF2, PCP4L1, TTC7A, INTS15, CRIM1, YTHDC2, LINC00471, OGFOD2, MAN1A1, ZMAT3, CXCL13, MIR141, MRPS28, HULC, MCUR1, ZNF286A,
FAH, DFFB, CMTM7, RABAC1, SNORD17, GNAT1, GGT1, UPP1, ANXA6, RASSF3, DDIT4, KL, CDADC1, MIR1306, FAM174C, BMPR1A, ALG11, EMC9, SNORA71A, CYBA, FBXO24, NEK10, MRPL49, SARM1, BASP1-AS1,
ADAR, TP53I3, ABCA3, ACVR2B, THAP7, ITGA6, CCNB1, TMEM132E-DT, BTF3, TTLL9, ZDHHC13, MIR20A, SNORA80B, PPL, LAPTM4B, CCDC124, DHDDS, ESRP2, IL34, IGSF11, ANKRD40, EPB41L5, MAEL, POLDIP2, HELLS,
VAPB, ACAP2, KIFC2, TMED1, TXNDC17, SLC39A1, NR5A1, NBN, USP15, TRAPPC6A, CYB5A, AGT, CCM2, HSPD1, SLMAP, SNHG10, MBD5, SH2B1, DIS3L2, MLXIPL, DHCR7, CHMP4B, SEC23A, TUBE1, PARL,
UPF2, DDX39B, GOLPH3, GMDS, DENND3, TGS1, WDR26, ACOX3, MGAT2, C2CD4A, ENKD1, IRS4, FCMR, CNPY3, CAMLG, MIR4320, METAP1D, TRMT1, SNRNP25, ABHD10, ZNF487, PRDM4, NAPG, BLOC1S1, PSMC3IP,
MTX1, C12orf76, SLC30A7, RBCK1, MON1B, DZANK1, SKIC3, DKC1, PLAGL2, ZBTB3, INO80, SACK1C, DNAI4, DUSP28, WDR47, CMSS1, FAM8A1, TTC4, HSPA9, CAMTA1, FAM120B, TSC1, CISD1, HSD3B7, CHST14,
GRB14, NDUFB2, TRIM2, NRBF2, ID4, WDR25, SLC5A11, ADI1, SGK2, LINC00494, PDAP1, MAST2, LACTB2, CTDSP1, MDH1B, GRK4, UBA6, SLC39A6, DIP2C-AS1, WDR4, GATC, METTL13, EPG5, OSBPL2, KIF2A,
EEPD1, NMRK1, NFKBIB, LOC90246, BLMH, AP5Z1, SLC39A9, TMEM134, FDFT1, DEPP1, SNORD51, TMEM37, AMZ2P1, RRM2, NEURL1, GCHFR, MIR3648-1, LOC100506713, AASS, YWHAB, FAM86C2P, THAP7-AS1, PRPF31, OXLD1, TMEM116,
GNA13, CCDC43, CRY1, NQO2, ERP44, DYNC1I2, AGO2, PRELID2, CTSA, EXOC8, NFAT5, CLCN3, RSPH6A, INHA, BICC1, INKA2, PRMT9, ATG2A, NCOA6, DNAJC18, METTL8, SPCS2, SPTBN2, DTWD1, FEN1,
MAP4K1, GADD45B, CACYBP, PMPCA, APRT, NME7, EXTL2, ZNF787, CRB3, ATP6V0B, SERPINA5, PEF1, FEZ2, ZCRB1, TIGD2, ZNF615, ORC2, MSTO1, RDH14, NELFA, CWC15, TTC17, LRCH4, PRR15, NR2C1,
PAK1IP1, HERPUD1, TDRD3, TXNDC16, MRPL36, PAIP2, PKNOX1, PRR5-ARHGAP8, CSHL1, KHK, RLIM, DCAF17, KIAA0753, ADAM17, ST14, TSR3, WBP1, MRPL58, ECHDC1, EPB41L4B, MIR595, ACSM5, UNC79, TM9SF1, GINS1,
TET1, DIDO1, ENSA, ANGPTL4, LOC100288069, TAX1BP1, REPIN1, VPS50, SLC4A1AP, TSEN34, TACC2, FRAT2, GALNT3, MC1R, ZSWIM4, LIN54, ANKRD13A, SLC38A2, EIF4A3, ULK4, AHSA2P, PSMB2, LOC728752, ANAPC7, MAPKAPK2,
GOSR2, SGTA, SFT2D3, TBC1D23, DAGLA, COMTD1, SOCS5, RGL1, RAB22A, ARF5, SLC35B4, HSPE1, ARHGAP5, RBBP9, EPS8L2, MIR345, PTGR2, ATPAF2, ELAVL3, SLC35C1, CIBAR1, ESYT1, DEPDC1B, POLR3D, FAABTP,
KLHDC2, DRC10, CDC25C, FAM111A, ODAD3, PGRMC2, ALKBH8, RAB35, SKAP2, SP5, TM9SF2, LSM14B, PAFAH1B3, NIPSNAP2, SMC6, ZCCHC2, GNS, RNASEK, PTGDR2, VPS16, PRICKLE3, MRPL17, MIR3687-1, TBC1D9, EIF6,
SLC25A46, MOGAT3, SNORA21, FOSB, SERINC3, NUP153, RBM5, INTS1, SLC20A2, PAK1, TTC9B, C11orf65, LIN28B, ZNF460, TACC3, SIPA1L3, NUP133, STX3, MGAT5, VAT1, MIR4651, USP9X, ZNF529, CEP95, CBL,
IARS1, SEM1, PPIG, SKP1, TASP1, IMPDH2, QKI, KYAT3, RPL13A, ZC3H14, MORN1, PYY, STOML2, MTERF3, CDC26, RABGGTA, GPC3, C20orf202, HSP90B1, TNK2, PDZD7, IBTK, LTN1, DDX3X, MRPS23,
ENDOG, C1orf52, STUB1, INTS2, ATP8B3, MSH6, YJU2, ARRDC3, SFRP4, LOC100506585, ASGR1, ZNF621, LTBR, SNX15, SLC9B2, CCT6A, PMS2P4, DDX55, GATA4, PYCR2, BDH1, STRN, GPC5, DTD2, NCOA3,
TSR2, PABPC1, RAB7A, ZHX1-C8orf76, SNORA64, HDLBP, TRIM38, ZNF260, STAR, LCMT2, ZNF451, GAS2L1, SUGCT, TBX10, NPTN, WSB1, RHBDD2, MIR4745, SMC3, SPEN-AS1, ACTL7A, OXSR1, CREB3L1, CISD2, UBR2,
RGS5, AHNAK, SEPTIN8, GPHN, SHLD2, RAB24, LAPTM4A, MOCS1, SRSF4, MIR4727, PLOD2, DGAT2, SELENOH, EIF3K, PTPDC1, SLC35B3, ZNF669, PGAP1, FIRRM, SEPTIN7P2, SNORD12B, FHIT, NDRG3, FBXW8, GTPBP2,
LZTFL1, LOC100506469, ZNF263, ASAH1, CPPED1, NUP188, CTSD, IGFBP1, FDPS, TRMT61B, TIMM29, RMP64, SIAH1, RDH13, ACER3, ABCB10, RSPH1, TRMT2A, SEPHS2, INPP5D, B4GALT2, WDR36, FBXL15, CYRIB, SYNC,
FGGY, KDM4B, TOR1A, NAXE, B3GAT2, CDC42EP1, EXOSC5, PARPBP, CSKMT, MRPS2, SRP68, SMG6, PRKCA, HEXIM1, TRIM32, PIH1D1, WAC, TMEM198B, ORMDL2, H1-10, RNFT2, GNL2, PPWD1, MIR3655, RFESD,
MIR4761, COMMD4, QSOX2, ACBD6, SFXN3, CDK10, SS18L1, CTNNBL1, SIRT3, RPS6KL1, TTC13, TMEM129, SPTSSA, MRE11, CEMP1, PAFAH1B2, ZAR1, ZNF324B, FGF2, CEP250, TEN1, TIGAR, MAGI2-AS3, SFR1, USP3,
RMND1, MMAA, USP38, CAP1, CYTH1, PPP2R3B, SNHG29, CPSF6, PRDX4, GAREM1, RNF181, VAC14, LOC440600, E2F5, CAMKK1, CLCN6, AIDA, STK17A, PDCD11, KRTAP4-6, RAD21L1, TMEM120A, PEX10, ATP2A2, SNORD12C,
DMWD, UQCC1, NDUFB8, TXNDC12, EPSTI1, TMEM89, CHCHD10, PRPF6, KICS2, SNORD101, HNRNPA1, SPSB3, CHIC1, SNORA14B, RHOG, MPHOSPH6, CORO7, PRPF40A, PSMA4, POLR3F, SRRT, ATL2, SWI5, GLCCI1, ZDHHC17,
ZCWPW1, MMUT, FUS, MRTO4, NHLRC1, PTPN2, GPR35, PRPSAP1, TNFAIP3, MAPK7, SRPRA, ATP5F1E, FDXACB1, TECR, APOA1, CATSPERD, MIR4716, TUBB2A, ST7, STARD13, FIGLA, CHDH, ARHGEF40, SLC33A1, AP1S3,
CATIP, NXF1, RUFY1, RBM14, RPL7L1, RAB5A, LOC100506023, TIMM13, GGA2, TEX264, MIR3193, UBE2Q1, STAT5A, USP37, SUPT16H, HLF, CYB5R4, NFS1, CCT2, XRRA1, IAH1, ANKHD1-EIF4EBP3, TMEM184A, CENPM, RAB6B,
NDUFV1, KLF16, FAM229B, TAF1B, CSNK1E, RAB1A, MMAB, RPTOR, DHX38, CAAP1, MIR663B, EFTUD2, OR4D5, CCT5, THOC1, JMJD4, NLE1, TAF12, SBNO2, ABL1, CCNT1, FCGR2A, TIMM44, LIME1, USF1,
S100A6, MITD1, URB2, TKFC, RAB34, POLE3, THNSL1, FUNDC2, ARHGAP1, MXD1, LOC439994, SLC38A10, STK38L, PECR, IRAK2, GARS1, MIR3131, ZNF496, SETD6, NFATC2, DEPDC4, SCOC, ILRUN, USP42, YTHDF3,
CTDP1, TIGD6, MRPL10, DERL1, C1D, CWC25, KLF7, CACUL1, MIEF2, GLI1, MRPS12, LINC00111, DYNLL2, CDNF, TMED7-TICAM2, ASB1, PRECSIT, COPZ1, SLC38A8, MLXIP, ELAC1, SHC1, ATRAID, ATP6V1E1, RABGAP1,
CEP63, HS1BP3, COPRS, HSPH1, RPS21, YBX2, NPRL2, STX4, ICAM5, FASTK, EIPR1, LTV1, SERPINE1, TCEA2, TMEM186, SORBS3, RBSN, TMEM177, DNAJC7, ZNF248, HMGA2, MIR17HG, CMTM8, RHOF, HSDL1,
ACSS2, TRUB1, GPD1, NSMAF, NME1, VPS13B, TECPR2, PPP1R12B, SDHD, RPS19BP1, PLS1, ATP1A1, CCDC78, TGFB3, ZNF548, ALKBH5, ZNF527, MCRS1, RNU6ATAC, TRIM44, EI24, PASK, CEP43, PSMC3, TPRG1L,
RAD50, MCRIP1, SNRPD1, HECTD1, HNRNPL, RSPH3, TOR2A, ZNF569, MGST3, CCT3, TXNL1, FABP9, KLHDC4, ADGRF4, UTP23, DYRK1A, SMIM20, DNAJC15, HABP4, CCT4, RBL1, SLC39A4, CCDC86, PCK1, CCDC170,
MFHAS1, SLC20A1, FRG1BP, NRDC, USP20, TMEM169, CPLANE1, MAN1C1, FBXL9P, RAD51C, BIRC2, RYBP, FANCB, POFUT1, SLC12A4, CALM1, PTPRE, FLJ42102, ZBTB10, XRCC5, RBM8A, RBM15B, AKAP8L, DHRS12, LOC100129917,
LOC100129518, POLR1E, OSBP, DSN1, SEC24A, RNF25, CFDP1, ZNF740, MIR34A, ATPSCKMT, SAP30, BCO1, GSR, ZBTB2, SLC49A4, ARPC5L, NISCH, TYW1, P3H1, POLB, MOB2, DCDC1, FBF1, LOC63930, ACTR3B,
DDB2, TATDN2, ESYT2, SNHG32, SMG7-AS1, CCDC85B, LINC00112, H2BC11, KIAA0825, HEXA, RPL10A, PEX39, MDP1, KDM4C, ITPKC, CIMAP1C, MIR1908, PUS7, IMPA2, HSPBP1, HEATR5A, NEK5, PSME3, SASH1, MRPL3,
GNRH2, ST7-AS1, GAN, LOC284023, AHSG, ARHGAP9, STRADB, PAWR, SNORD55, TOM1, GAA, DBT, LIAS, OSGEP, GFOD3P, CHRAC1, ZNF589, SNRNP200, WDSUB1, RAB11FIP3, DHX35, CYP2U1, SYDE2, RUVBL2, REXO2,
LAGE3, MGA, URB1-DT, ZBED3, ORAI1, ANXA4, IBA57, TMEM132A, PCNA-AS1, MAMSTR, BRD10, TIMELESS, ENTPD2, MIR3128, YOD1, C2CD2L, HIRA, ZNF595, MAD2L1, LOC653712, SNORA52, LAX1, DHRS2, SLC7A1, CAMK1,
CHORDC1, MKLN1, RNASEH2A, BHLHA15, URGCP, AGTPBP1, FAM76B, ABCC4, HAL, ETV1, CNTLN, YIPF4, PPOX, ASIC1, TRPM1, DCK, SMCO4, CFAP221, EGR1, C1orf198, RHOD, PROZ, PPP1R13L, MIR1324, SNORA26,
ITPRIPL1, TGM2, KIAA1143, NFU1, KLHL18, HSF2, GTF2H1, EOLA1, RPAP1, AVL9, RAD51L3-RFFL, PDP2, LRRC45, COQ7, ISG20L2, FARSB, CYLD, CLDN1, RPS3A, PDZD8, SUMF1, SPOPL, GTF2F2, NCAPH, PKN2,
PM20D2, ZNF778, PACRGL, MIF, IRF3, BTG2, CREB3L3, PCIF1, DCAF11, MIR3935, DNAJB9, STT3A, SULT1C2, SEMA4G, RGS2, GAPDH, KPNA7, UBE2F-SCLY, INO80B-WBP1, MIR4449, CCDC34, SDHB, ERCC1, PPIL4, FAM3A,
CCL24, BFAR, B3GNT7, NARF, PLIN5, SNRPA1, SNHG9, MIR4738, ZNF547, PLA2G12A, DPH6, LINC02872, RITA1, DPM1, PPP3R1, ARMCX6, RANBP1, KLHL8, PTPRH, TCERG1, CIMAP1B, PHF13, PLA2G4C, CENPN, ISL2,
H2AC12, APOB, PRP4K, RUSC1-AS1, HES4, LOC100134368, PTPN6, ABCF3, TSLIG1, ASPSCR1, KCNH4, MFAP1, SUPT5H, PGCKA1, CTIF, XPO7, BIVM, PIGP, SPTBN1, MAP3K8, SEC11C, LINC00324, HEMK2, YRDC, QRICH1,
PALM3, NARS1, TMEM119, SNORD56, NAGLU, PDIA5, STK33, DDX42, HMOX1, CLN8, UBE2F, FASTKD5, ZFP36L2, PEX13, LOC646903, LOC648987, POLR1G, LINC00612, SMAD4, ZBTB44, ETS2, EIF4B, HASPIN, FECH, XPO1,
ZNF79, PRPF38A, IL27, OR2A14, LINC03042, CRCP, COPS7A, KPNA3, EP400P1, CCDC59, LMAN2L, ABHD2, MIR611, CEP126, C2orf42, TFAP4, TMEM41A, KLHL24, TADA1, NAGK, HUS1, BST2, MIR4281, DNAJC16, POLR2A,
NOL4L, MIR4273, CHST13, EEFSEC, LTA4H, TLE6, MRS2, BIRC7, CHEK2, DDX18, USP31, PRKAB1, SF3B6, MAN2B2, ZNF776, NUP88, MIR301B, TRIM5, SORBS1, ARMCX3, RBM12, TRIM72, COG8, WDR81, MGC72080,
ODC1, PSMG1, MGST1, SPAG7, SNHG5, SCARNA16, ZNF512, ASXL2, BTN3A2, GPATCH2L, FABP1, KLF15, STOM, MRPL50, STARD7, ADK, CCNB1IP1, PRKCZ, GJB4, FOXRED1, TEX12, WDR6, PLEKHJ1, LOC100289511, USP6NL,
MIR3153, TRIP11, CYP1A1, NAA50, C14orf93, NCBP2, RTN4, FUBP1, COMMD2, SERPINB1, C4orf46, CASS4, USPL1, HSD17B7P2, KDM6B, MIR1181, CLP1, U2AF2, MIPOL1, NAA15, SWSAP1, SEC23B, SNORA51, EPHB3, SCAF11,
PSMC4, CAVIN2, H2AZ2, SNORD35B, COMMD10, GOLT1A, INHBE, TDG, ATP6V1A, ATP13A2, SLC4A11, DCHS1, AKAP10, SRSF2, AKIRIN2, C8orf74, MAGI1, ARMC10, ATP6V0D1, RFK, LOC100129046, OGDH, MIR17, QARS, MRPS17,
TCTA, LAMTOR4, FANK1, TAMM41, CYB561D2, INVS, EP300, PFKFB2, MAGOHB, COX14, RIC1, PMVK, EIF2B3, RIOK1, C2orf69, PIM3, GUSBP11, LRRFIP1, TRIP10, YDJC, CCDC107, USP13, TAF8, BLM, USP49,
CDC42EP4, HOGA1, KIDINS220, PNPLA2, CEP170, WASF3, CMIP, AGBL3, WDR33, MDH1, CEP83, NEK4, CTSL, MIR4521, SOAT1, CYB5B, RIN3, ACTN1, DOP1A, MMP11, LOC143666, RBM14-RBM4, GABPB1-IT1, TMEM222, SINHCAF,
GABARAPL1, MCFD2, DHRS11, AAMP, NDUFA6, UQCR11, SNX24, NUDCD3, CMTR2, SNORD4B, RNF121, HECTD3, ATN1, GCC1, MVB12A, PIGT, ZNF622, MET, MIR589, TESK2, HMGCS1, H2BC21, AGMAT, ARMC9, LINC00261,
ACTR1B, FZD4, CLTCL1, USP35, GTF2I, ZC3H7A, SNHG11, COBLL1, AKAP8, GGCX, LOC400548, ZNF354A, MTCH1, MRPL15, CLN6, PTPN23, AGXT, PARD6A, RPL29P2, PNPLA7, AZGP1P1, UBXN8, SAG, PICSAR, STX7,
B3GALNT2, ANO10, SLC16A1, ZC3H18, EMC7, HSPE1-MOB4, UBXN6, AP3S1, TOX4, NACC1, CCT6A2P, BLOC1S2, H2BC12, BMI1, SNRPA, TYMP, TINF2, MIR4488, SNORA71E, TEN1-CDK3, MSL2, DNLZ, MYH7B, SLC25A29, MIR1282,
MIR1245A, HCG25, TSC22D2, ITGB3, CHID1, METTL25B, TULP3, HYAL3, ABHD8, DPM2, PRNP, CNBP, PPARGC1A, CDCA4, LOC100130899, ZNF879, CEACAM6, LINC01465, IKZF5, PRPF4, GCNT3, SNAP29, RBM12B-AS1, MTERF2, RNASET2,
MIR4317, PRRC2C, CROCCP2, NUP85, PARVA, GID8, PLCB1, GTF2E1, MEAK7, ELP2, GRPEL1, UBR3, MRGBP, CSE1L, MLKL, SOCS7, CLPTM1, RPL23A, FASN, RAB33B, TLE4, LOC100268168, HAGH, STX5, SIRT1,
G2E3, CYP24A1, MYPOP, FAAP20, TMEM135, SLC45A4, ACYP2, PSPH, GLB1, CEP120, LAMTOR5, MIR4274, CLDN12, HSPA8, C1orf122, ARID4A, RIPK2, CDV3, PTPN18, PPP1R27, TOM1L2, UNG, POM121L2, ALDH1A3, ZNF513,
ZNF746, ADAM22, SOX12, NMNAT3, MRPS18A, RLIG1, SLC26A2, DOLK, CEPT1, UQCRH, MATR3, WDHD1, AKR7A2, ZNF844, CSF1, BBS2, ZBTB1, TAF1C, WDR62, QSER1, CCAR1, CCNG1, AGPAT1, PCYT2, SC5D,
GAK, BUD31, LOC100272217, L2HGDH, DPH1, AVEN, GPR132, C4orf33, SLCO4A1, SIKE1, COX7C, SUCLG1, SNORD60, PURA, MPC2, SSUH2, E2F1, GLYR1, MBD6, PFDN2, H2BC17, LINC00426, NAAA, TASOR2, MRPS30,
ZNF317, MPND, CEP20, MEGF9, YIF1A, QTRT1, TRIB1, ERH, GOLGA2, ZNF843, RDH10, RNF19B, RGS9BP, TOMM34, GCLC, DDX49, ZZZ3, EPB41L4A-AS1, ANKS1A, SREBF2, METTL18, FAM13A, UBAP2L, CHAC2, LAMTOR3,
CFAP57, MIR320A, SNRPB2, CAPNS1, MRPL35, KPNB1, POLR3A, GPRC5C, SPATA2L, GNL3L, JAG1, TSPEAR-AS2, PCM1, NIPAL3, FOXRED2, CLGN, IGF2R, RELL2, COP1, AGPS, TGFBRAP1, EEF1A1, ANKMY2, CNGB1, SQLE,
MTHFR, CRYM, CCDC88C, SUPT3H, SLC25A33, WDR35, HLA-E, BOLA1, SLC39A11, ADCK1, CPVL, LMAN1, KIF21A, ARMC1, SETD9, CDC14B, RAB27A, SETDB2, BEX1, LOC339803, NCKIPSD, ATP6V1C1, TTC32, SEC22B, RPL23,
C9orf85, RBM43, CDH24, ST3GAL5, CSK, SIX5, TTK, LATS1, SNORD37, GPRASP3, INSR, PFKFB4, C14orf119, SLC25A36, BHLHE40, ALOXE3, LRRC8A, FES, SFXN5, SPX, MPHOSPH10, EEF2, LRRCC1, LGALSL, BBS9,
SRP9, GGT6, FDXR, KCNJ3, SLC67A2, TEAD3, MAPRE1, SETMAR, H1-0, BLOC1S5, SLC39A14, LDHD, MAP4K3, TXLNG, DCUN1D4, D2HGDH, MTURN, ANKAR, MYH16, ACADSB, KBTBD8, DUSP15, POLD2, MINAR1, RPUSD4,
GTF3A, R3HCC1L, ZNF598, MAT2A, ZC3H12D, COPS7B, CCAR2, KRT13, TATDN3, TOPORS, FKTN, DNAAF1, SECISBP2, LARGE1, NAP1L1, MIR3908, ADORA2B, FBXL14, PDYN, PRSS8, FLII, AKT1S1, CSAD, NOP58, SNORD110,
DCAKD, COL16A1, TTC27, VASN, PINK1, AMPD3, RPP38, FLAD1, DCTPP1, LCORL, PNPO, XAB2, TMEM52, HM13, CNOT11, APH1A, CLASP2, MAGI2, CPA3, SRSF7, PLXNB3, TCEAL8, CYB5D2, SAMTOR, HOXC13,
ELL, ZSWIM7, PGLS, PGAP6, LAMTOR1, RBM19, TRIM37, ATP6AP1, COPG1, PKN1, GATAD1, COX6C, SSNA1, MFN2, EFCAB12, HOXB2, RABL3, EFNA1, APOL2, PDX1, GORASP2, ZFPM1, TRAF6, CASTOR1, SNRPG

Gene list: USF2_HepG2_hg19_1
